Organism: Macaca mulatta
Source: Gene Ontology annotations
Aspect: cellular component
Evidence codes: IBA biological aspect of ancestor; IEA electronic annotation

Genes annotated directly (5):
- RAD50 (RAD50 double strand break repair protein): part of, IBA; IEA
- SP100 (SP100 nuclear antigen): colocalizes with, IEA
- MRNIP (MRN complex interacting protein): colocalizes with, IEA
- MRE11: part of, IEA; IBA
- NBN (nibrin): part of, IEA; IBA

GO term: Mre11 complex
Trimeric protein complex that possesses endonuclease activity; involved in meiotic recombination, DNA repair and checkpoint signaling. In Saccharomyces cerevisiae, the complex comprises Mre11p, Rad50p, and Xrs2p; complexes identified in other species generally contain proteins orthologous to the Saccharomyces cerevisiae proteins.
Identifier: GO:0030870
Synonyms: MRN complex; MRX complex; Rad50 complex; RAD50-MRE11-NBN complex; Rad50-Rad32-Nbs1 complex; RMX complex
Parent terms: is a nuclear protein-containing complex
